Set: PMC5984538 F4
Species: Homo sapiens
Database: Enrichr library PFOCR Pathways 2023
Study: PMC5984538
Set type: genes read from a pathway figure of a published paper
Resource: https://pfocr.wikipathways.org/

Genes (23):
NGF, IL1B, MAP2K6, TRAF3, MAP3K4, RIGI, LTA, BIRC3, TAB3, TRADD, AXIN2, ATM, BBC3, TNF, CASP7, LRP6, APC, TAB2, TAB1, NLK, MAP2K3, TRAF5, TRAF2
